Organism: Mus musculus
Source: Alliance of Genome Resources disease annotations
Evidence codes: IEA electronic annotation; TAS traceable author statement

Associated genes (2):
- Crb1 (crumbs family member 1, photoreceptor morphogenesis associated): implicated, TAS (Crb1<rd8>) PMID:20089206 | implicated via orthology, IEA based on CRB1 (Hsa), crb (Dme)
- Crb2 (crumbs family member 2): implicated via orthology, IEA based on crb (Dme)

Disease: Leber congenital amaurosis 8
A Leber congenital amaurosis that is characterized by night blindness and thick unlaminated retinas and has material basis in mutation in the CRB1 gene on chromosome 1q31-q32.
Identifier: DOID:0110079
Synonyms: LCA8
Parent terms: is a autosomal recessive disease; is a Leber congenital amaurosis
